CASP7 (Homo sapiens): relations recorded in curated interaction databases

CASP7 interacts with ACIN1 (BIND) [PMID 16179924]; AR (BIND/HPRD) [PMID 9535906]; ARHGDIA (BioGRID) [PMID 18723680]; ARHGDIB (IntAct/DIP) [PMID 18723680]; ATN1 (BIND) [PMID 9535906]; ATXN3 (BioGRID) [PMID 30455355]; BAX (BioGRID) [PMID 15254227]; BCAP31 (BIND) [PMID 16179924]; BIRC2 (BIND/IntAct/BioGRID/HPRD) [PMID 9384571, 11084335, 15580265, 16339151, 19258326, 33961781]; BIRC3 (BIND/BioGRID/HPRD) [PMID 9384571, 10862606, 16339151, 30948266]; BIRC5 (BioGRID/HPRD) [PMID 9850056, 11170436]; BIRC6 (BIND/BioGRID) [PMID 15200957, 15507451]; BIRC7 (BioGRID/HPRD) [PMID 11024045]; BTN2A2 (HPRD) [PMID 12107159]; BTRC (BioGRID) [PMID 33961781]; CAPN1 (BioGRID) [PMID 22863883]; CASP10 (BioGRID/HPRD) [PMID 8962078]; CASP2 (BioGRID/HPRD) [PMID 11399776]; CASP3 (BioGRID) [PMID 18723680]; CASP6 (IntAct/DIP) [PMID 18723680]; CASP8 (BioGRID) [PMID 8962078, 11832478]; CASP9 (IntAct/DIP/BioGRID) [PMID 18723680]; CAST (HPRD) [PMID 10731697]; CC2D1B (BioGRID) [PMID 33961781]; CCT2 (BioGRID) [PMID 23190606].
CASP7 interacts with CDC42 (HPRD) [PMID 11278572]; CFLAR (HPRD) [PMID 9228018]; CLSPN (BioGRID/HPRD) [PMID 16123041]; CNDP2 (BioGRID) [PMID 22863883]; COPS6 (BioGRID) [PMID 17337451]; CRYAB (BioGRID) [PMID 23049853, 23074197]; CTBP1 (IntAct/BioGRID) [PMID 30833792]; CTSA (BioGRID) [PMID 22863883]; CTSG (BIND/HPRD) [PMID 15650747]; DCTN1 (HPRD) [PMID 11425872]; DFFA (BioGRID/HPRD) [PMID 10318789, 18723680]; DSP (HPRD) [PMID 15500642]; EEF2 (BioGRID) [PMID 22863883]; EIF2AK2 (HPRD) [PMID 11555640]; EIF4H (BioGRID) [PMID 22863883]; FBXW11 (BioGRID) [PMID 25515538, 33961781]; FICD (IntAct) [PMID 11943137]; FUS (BIND) [PMID 16179924]; GBP2 (BioGRID) [PMID 22863883]; GINS2 (BioGRID) [PMID 22863883]; GNS (BioGRID) [PMID 22863883]; GOLGA3 (HPRD) [PMID 10791974]; GORASP1 (HPRD) [PMID 11815631]; GZMB (BIND/BioGRID/HPRD) [PMID 8631895, 15650747, 17283187]; HNRNPA0 (BIND) [PMID 16179924].
CASP7 interacts with HNRNPH1 (BioGRID) [PMID 36611995]; HSPA5 (BioGRID/HPRD) [PMID 11943137, 24080088]; HTRA4 (IntAct/BioGRID) [PMID 31470122]; HTT (BIND/IntAct) [PMID 14713958, 32814053]; IKBKE (IntAct) [PMID 17353931]; IQGAP1 (BIND) [PMID 16179924]; KLHL36 (IntAct) [PMID 32814053]; KRT18 (HPRD) [PMID 9298992]; LYN (HPRD) [PMID 12586738]; MAGEA11 (IntAct/BioGRID) [PMID 32296183]; MAPT (BioGRID/HPRD) [PMID 12888622]; MAX (HPRD) [PMID 11535131]; MEF2A (HPRD) [PMID 11904443]; MEF2D (HPRD) [PMID 11904443]; MVD (BioGRID) [PMID 22863883]; NEDD4 (HPRD) [PMID 9593687]; NEDD8 (IntAct) [PMID 22584050]; NFE2L2 (IntAct/BioGRID) [PMID 32911434]; NIF3L1 (IntAct/BioGRID) [PMID 32296183]; NUCB2 (IntAct) [PMID 18154733]; PAK2 (IntAct) [PMID 21555521]; PANX1 (IntAct/DIP) [PMID 20944749, 32494015]; PARP1 (BIND/BioGRID) [PMID 9875225, 15580265, 18723680, 22451931]; PDK3 (BioGRID) [PMID 35831314]; PEPD (BioGRID) [PMID 22863883].
CASP7 interacts with PIK3R1 (IntAct) [PMID 32814053]; PLA2G4B (BioGRID) [PMID 9875225]; PRKCZ (HPRD) [PMID 11016947]; PSEN1 (BIND/HPRD) [PMID 10069390]; PSEN2 (HPRD) [PMID 9990034]; PSIP1 (HPRD) [PMID 12181742]; PSME3 (BIND/HPRD) [PMID 11859414, 16179924]; PTGES3 (IntAct/DIP/BioGRID) [PMID 18723680, 22451931]; PTMA (HPRD) [PMID 10675528]; RAC1 (HPRD) [PMID 11278572]; RAD21 (HPRD) [PMID 11875078]; RAD51 (HPRD) [PMID 10998058]; RASA1 (HPRD) [PMID 10200531]; RB1 (BIND/BioGRID/HPRD) [PMID 11420704, 15735701]; RNF7 (HPRD) [PMID 10082581]; ROCK1 (BioGRID) [PMID 18723680]; RPS6KA1 (BioGRID) [PMID 22863883]; SAT1 (IntAct/BioGRID) [PMID 25416956, 32296183]; SCPEP1 (BioGRID) [PMID 35831314]; SKAP1 (IntAct) [PMID 32814053]; SLAIN1 (BioGRID) [PMID 33961781]; SMPD1 (IntAct) [PMID 21157428]; SP1 (BioGRID) [PMID 10103059]; SPTAN1 (BioGRID) [PMID 18723680]; SRF (HPRD) [PMID 11387340].
CASP7 interacts with STAT1 (BioGRID) [PMID 18723680]; TARDBP (BIND) [PMID 16179924]; TERF1 (IntAct/BioGRID) [PMID 21044950]; TNFRSF1A (IntAct/BioGRID/HPRD) [PMID 11755217, 21157428]; TP53 (BioGRID) [PMID 32807901]; TRAF2 (BioGRID) [PMID 33961781]; TRIM25 (BioGRID) [PMID 36611995]; TRIM67 (BioGRID) [PMID 36215168]; UBE4B (HPRD) [PMID 11802788]; VCP (BioGRID) [PMID 23383273]; VIM (BioGRID/HPRD) [PMID 10469173, 18723680]; XIAP (BIND/IntAct/BioGRID/HPRD) [PMID 9230442, 9384571, 9525868, 11257230, 11257231, 11257232 and 12 more]; XRN2 (BioGRID) [PMID 35831314]; ZRANB1 (BioGRID) [PMID 35944360].